# resistance to chemicals: decreased (adenine)

Organism: Saccharomyces cerevisiae S288C
Source: Saccharomyces Genome Database phenotype annotations

Genes whose perturbation gives this phenotype (2):
- YJL070C (metallo-dependent hydrolase superfamily protein): overexpression, classical genetics, growth rate is slower in the presence of external adenine due to purine nucleotide imbalance PMID:19635936
- AMD1 (AMP deaminase): null, classical genetics, growth rate is slower in the presence of external adenine due to purine nucleotide imbalance PMID:19635936

Parent terms: is a resistance to chemicals: decreased
